# asparaginyl-tRNA aminoacylation

Organism: Homo sapiens
Source: miEAA, miRPathDB GO Biological process mature

microRNAs (2):
hsa-miR-222-3p, hsa-miR-8057
